Organism: Caenorhabditis elegans
Source: Alliance of Genome Resources disease annotations
Evidence codes: IEA electronic annotation

Associated genes (1):
- snr-2 (putative small nuclear ribonucleoprotein-associated protein B): implicated via orthology, IEA based on SNRPB (Hsa), Snrpb (Mmu)

Disease: cerebrocostomandibular syndrome
A syndrome characterized by severe micrognathia, posterior rib and palate defects, and often intellectual disability that has material basis in heterozygous mutation in SNRPB on 20p13.
Identifier: DOID:0111248
Synonyms: CCMS; CCM syndrome; cerebrocostomandibular-like syndrome; cerebro-costo-mandibular syndrome; rib gap defects with micrognathia; SNRPB-RELATED CONDITION
Parent terms: is a autosomal dominant disease; is a intellectual disability; is a syndrome; is a Micrognathism
